Organism: Gallus gallus
Source: Gene Ontology annotations
Aspect: molecular function
Evidence codes: IEA electronic annotation

Genes annotated directly (2):
- HSD11B1A (hydroxysteroid 11-beta dehydrogenase 1A): enables, IEA
- HSD11B1B (hydroxysteroid 11-beta dehydrogenase 1B): enables, IEA

GO term: 7-beta-hydroxysteroid dehydrogenase (NADP+) activity
Catalysis of the reaction: a 7-beta-hydroxysteroid + NADP+ = a 7-oxosteroid + NADPH + H+.
Identifier: GO:0047022
Parent terms: is a steroid dehydrogenase activity, acting on the CH-OH group of donors, NAD or NADP as acceptor
